Organism: Homo sapiens
Source: Harmonizome dataset Pathway Commons Protein-Protein Interactions
Set type: interacting protein
Association: protein-protein associations from low-throughput or high-throughput protein-protein interaction data
Measurement: association by data aggregation

Genes (1588):
AAK1, ABCD3, ABCF1, ABCF3, ABI1, ABR, ACACA, ACAP2, ACIN1, ACOT11, ACOT8, ACOX1, ACSF2, ACTB, ACTL6A, ACTN4, ACTR1A, ACTR2, ADAM10, ADAMTSL4, ADNP, ADRM1, AFG2A, AFG2B, AGK,
AGRN, AHNAK, AIDA, AIMP1, AIMP2, AKAP8, AKT1S1, ALB, ALDH3A2, ALYREF, ANAPC1, ANAPC2, ANAPC7, ANKFY1, ANKRD11, ANLN, ANP32A, ANXA1, ANXA11, ANXA2, ANXA3, ANXA4, ANXA5, ANXA6, ANXA7,
ANXA9, AP1B1, AP1G1, AP1M2, AP1S1, AP2A1, AP2A2, AP2B1, AP2M1, AP3B1, AP3D1, AP3M1, AP3S1, APBB1IP, API5, APOB, APPL2, AQR, ARAF, ARAP1, ARAP3, ARCN1, ARF1, ARF4, ARF5,
ARF6, ARFGEF1, ARFGEF2, ARFIP1, ARFRP1, ARG1, ARGLU1, ARHGAP1, ARHGAP17, ARHGAP18, ARHGAP35, ARHGAP8, ARHGEF1, ARHGEF10L, ARHGEF2, ARHGEF26, ARID1A, ARL1, ARL15, ARL2, ARL5A, ARL6IP1, ARL8A, ARL8B, ASAH1,
ASPSCR1, ATG3, ATG5, ATG7, ATM, ATP2A2, ATP5F1A, ATP5F1B, ATP6V0C, ATP6V0D1, ATP6V1A, ATP6V1B2, ATP6V1C1, ATP6V1C2, ATP6V1D, ATP6V1E1, ATP6V1G1, ATP6V1H, ATR, ATRX, AURKA, AURKB, AZI2, BABAM1, BAG3,
BAIAP2, BANP, BAZ1A, BAZ1B, BCAP29, BCAP31, BCAS2, BCCIP, BCL7C, BCLAF1, BET1, BID, BIN1, BLM, BLOC1S1, BLOC1S2, BLOC1S4, BLOC1S5, BLOC1S6, BMP2K, BNIP1, BRD2, BRD4, BRD7, BRD8,
BRIX1, BTAF1, BUB1, BUB1B, BUB3, BZW1, BZW2, C1orf94, CAB39, CACYBP, CAD, CADPS2, CALCOCO2, CALM1, CALR, CAMK1D, CAMK2B, CAMK2D, CAMK2G, CAMKK2, CAND1, CANX, CAPG, CAPRIN1, CAPZA1,
CARD10, CASK, CAT, CAVIN1, CCDC50, CCNB1, CCND1, CCNT1, CCT2, CCT3, CCT4, CCT5, CCT6A, CCT7, CCT8, CDC16, CDC20, CDC23, CDC27, CDC42, CDC42BPB, CDC42BPG, CDC42SE2, CDC5L, CDC73,
CDIPT, CDK1, CDK11A, CDK12, CDK3, CDK4, CDK5, CDK9, CDKN2AIP, CENPV, CFL1, CHD1L, CHD3, CHD4, CHD7, CHD8, CHEK1, CHERP, CHLSN, CHMP1A, CHMP1B, CHMP2A, CHMP4B, CHMP5, CHMP6,
CHP1, CIB1, CISD2, CKAP4, CKAP5, CLASP1, CLASP2, CLCN7, CLINT1, CLN5, CLP1, CLPB, CLTA, CLTC, CNN2, CNOT1, CNOT10, CNOT12, CNOT3, CNPY3, COG3, COG4, COG5, COL8A1, COMMD3,
COP1, COPA, COPB1, COPB2, COPE, COPG1, COPG2, COPS3, COPS5, COPS6, COPZ1, CPLX1, CPNE1, CPNE3, CPSF1, CPSF2, CPSF3, CPSF4, CPSF7, CSE1L, CSK, CSNK1A1, CSNK1D, CSNK2A1, CSNK2A2,
CSTF3, CTNNA1, CTNNB1, CTNND1, CTSA, CTTN, CUL1, CUX1, CWC15, DARS1, DCD, DCTN1, DCTN2, DCTN3, DDB1, DDOST, DDR1, DDX1, DDX17, DDX19A, DDX19B, DDX20, DDX21, DDX23, DDX39A,
DDX39B, DDX3X, DDX41, DDX42, DDX46, DDX47, DDX5, DDX6, DEPDC7, DGKK, DGKQ, DHX15, DHX8, DHX9, DIAPH1, DIAPH3, DIDO1, DISC1, DLAT, DLST, DLX2, DMAP1, DNAJA1, DNAJC10, DNAJC13,
DNM1L, DNM2, DNMBP, DOCK1, DOCK2, DOCK5, DOCK6, DOCK8, DOP1B, DPF2, DRG1, DSC1, DSG1, DSP, DST, DTNBP1, DTYMK, DUSP3, DYNC1H1, DYNC1I2, DYNC1LI1, DYNC1LI2, DYNLL1, DYNLRB1, EBNA1BP2,
ECPAS, ECSIT, ECT2, EDC4, EEA1, EEF1A1, EEF1D, EEF1G, EEF2, EEFSEC, EFTUD2, EGFR, EHD1, EHD4, EHMT1, EIF2B1, EIF2B2, EIF2B3, EIF2B4, EIF2B5, EIF2D, EIF2S1, EIF2S2, EIF2S3, EIF3A,
EIF3B, EIF3C, EIF3D, EIF3E, EIF3F, EIF3G, EIF3H, EIF3I, EIF3L, EIF4A1, EIF4A2, EIF4A3, EIF4G1, EIF4G2, EIF5B, ELAVL1, ELF2, ELMO3, ELP1, ENAH, ENO1, EPB41L2, EPB41L3, EPB41L5, EPHA2,
EPHB2, EPHX2, EPPK1, EPRS1, EPS8, EPS8L2, EPS8L3, ERAL1, ERBB3, ERBIN, ERCC1, ERCC6L, ERGIC1, ERGIC2, ERGIC3, ERLIN1, ERLIN2, ESR1, ETF1, ETV6, EWSR1, EXOC1, EXOC2, EXOC3, EXOC4,
EXOC5, EXOC6, EXOC7, EXOC8, EXOSC10, EXOSC6, EXPH5, EZR, FAF1, FAM120A, FANCD2, FANCI, FASN, FBXO22, FEN1, FER, FERMT1, FGD3, FGD4, FHOD1, FIG4, FIP1L1, FLG2, FLII, FLNA,
FLNB, FLOT1, FNBP1L, FRMPD3, FUBP1, FUS, FYTTD1, G3BP2, GAA, GADD45GIP1, GAK, GALC, GANAB, GAPDH, GAPVD1, GATAD2A, GATAD2B, GBA1, GBF1, GCN1, GDI2, GEMIN4, GEMIN5, GEMIN6, GIGYF2,
GIT2, GLYR1, GM2A, GMPS, GNA11, GNA14, GNAI1, GNAI2, GNAI3, GNAQ, GNAS, GNB1, GNB3, GNL3, GOLGA2, GOLGA7, GOLGB1, GOLIM4, GOLPH3, GOLPH3L, GOLT1B, GOPC, GOSR1, GOSR2, GPRC5A,
GPS2, GRB2, GRIPAP1, GRTP1, GRWD1, GSDME, GSK3A, GSK3B, GSN, GSPT1, GTF2I, GTF3C1, GTF3C2, GTF3C3, GTF3C4, GTF3C5, GTPBP1, GTPBP4, GULP1, GYS1, H1-1, H4C6, HACD3, HAUS1, HAUS3,
HAUS7, HAX1, HBS1L, HCFC1, HDAC1, HDAC2, HDAC6, HDLBP, HEBP1, HELLS, HGS, HIC2, HIP1, HIP1R, HIRA, HLA-B, HLA-C, HLTF, HMGB1, HNRNPA0, HNRNPA1, HNRNPA2B1, HNRNPA3, HNRNPAB, HNRNPC,
HNRNPD, HNRNPDL, HNRNPF, HNRNPH1, HNRNPK, HNRNPL, HNRNPM, HNRNPR, HNRNPU, HNRNPUL1, HNRNPUL2, HOOK1, HOOK2, HP, HRNR, HSD17B4, HSP90AA1, HSP90AB1, HSP90B1, HSPA12A, HSPA1B, HSPA4, HSPA5, HSPA6, HSPA8,
HSPA9, HSPB1, HSPD1, HSPH1, HTATSF1, HTT, HUWE1, IARS1, IDS, IGF2BP1, IGF2BP3, IHO1, IK, IKBKE, ILF2, ILF3, ILK, ILKAP, INTS1, INTS12, INTS13, INTS3, INTS6, INTS8, IPCEF1,
IPO5, IPO7, IPO9, IQGAP1, IQGAP2, IQGAP3, IRF9, IST1, ITGB4, ITPK1, JAK1, JUP, KANSL1, KARS1, KCTD9, KDM1A, KHDRBS1, KIF11, KIF1A, KIF20B, KIF21A, KIF27, KIF2A, KIF2C, KIF4A,
KIF5B, KIFBP, KIFC1, KLB, KLC1, KLC2, KLC4, KMT2D, KNL1, KNTC1, KPNA1, KPNA2, KPNA3, KPNB1, KRT1, KRT10, KRT13, KRT14, KRT15, KRT16, KRT17, KRT18, KRT19, KRT2, KRT4,
KRT5, KRT6A, KRT6B, KRT7, KRT73, KRT77, KRT78, KRT8, KRT80, KRT9, KTI12, KTN1, LAMB2, LAMP1, LAMP2, LAMTOR3, LANCL1, LARP1, LARP4B, LARS1, LAS1L, LDLRAP1, LEMD3, LENG9, LGALS3BP,
LGMN, LGR5, LIMA1, LIMS1, LIN7C, LMNA, LMO7, LRBA, LRCH4, LRP10, LRRC1, LRRC40, LRRC47, LRWD1, LSG1, LUC7L2, LYN, LYZ, MACF1, MAD1L1, MAD2L1, MAGED2, MAGEE2, MAP1B, MAP1S,
MAP2K2, MAP2K3, MAP2K4, MAP2K7, MAP3K11, MAP7, MAPK1, MAPK13, MAPK14, MAPK3, MAPK7, MAPK8, MAPK8IP3, MAPKAPK2, MAPKAPK3, MAPRE1, MARK1, MARK2, MARK3, MARK4, MARS1, MATR3, MBD3, MCM2, MDFI,
MDN1, MED12, MED12L, MED16, MED4, MELK, MEOX1, MEOX2, MET, METTL13, MID2, MLEC, MLH1, MLKL, MOB1B, MON2, MORF4L1, MORF4L2, MOSPD2, MPP2, MRE11, MRTFA, MSH2, MSH6, MTA2,
MTA3, MTOR, MTREX, MVB12A, MYBBP1A, MYH9, MYL6, MYO15B, MYO6, MYO7B, MYOF, NAAA, NACC1, NAGLU, NAP1L1, NAPA, NAPG, NAT10, NBN, NCAPD2, NCAPG, NCAPH, NCBP1, NCOR1, NCOR2,
NCSTN, NDC80, NEDD1, NEK6, NEK9, NELFB, NELFCD, NEU1, NF1, NF2, NFIC, NFKB2, NIBAN2, NIP7, NIPBL, NKIRAS2, NNT, NOLC1, NONO, NOP2, NOTCH2NLA, NPM1, NQO2, NR2C2, NR2F2,
NR2F6, NRAS, NRBP1, NRG1, NSF, NSMCE3, NSUN2, NSUN5, NUAK1, NUCLEOLIN, NUDC, NUDT21, NUF2, NUMA1, NUP107, NUP153, NUP155, NUP37, NUP50, NUP93, OLA1, ORC2, ORC3, OSBP, OSBPL10,
OSBPL11, OSBPL3, OSBPL8, OXSR1, PABPC1, PABPC4, PABPN1, PACSIN2, PAK1, PAK4, PARP1, PARP4, PARVA, PARVB, PAXIP1, PBRM1, PCBP1, PCBP2, PCF11, PCNT, PCTP, PCYOX1, PDCD4, PDCD6, PDCD6IP,
PDHB, PDIA4, PDLIM7, PDPK1, PDS5A, PDS5B, PDZD8, PELO, PELP1, PFKM, PFKP, PGAM5, PHB1, PHB2, PHGDH, PHLDA2, PHLDA3, PICALM, PICK1, PIGK, PIH1D2, PIK3C2B, PIK3R1, PIK3R4, PIM1,
PIN1, PITPNA, PITPNB, PITPNM1, PKM, PKN1, PKN2, PKP3, PLA2G4A, PLA2G4B, PLEC, PLEK2, PLEKHA1, PLEKHA2, PLEKHA5, PLEKHA7, PLEKHF2, PLEKHG3, PLEKHH1, PLIN3, PLK1, PLRG1, PLS1, PLSCR1, PMF1,
PNN, POGZ, POLD1, POLE, POLR1A, POLR1C, POLR2A, POLR2E, POLR3D, POLR3E, POT1, PPFIA1, PPIA, PPL, PPM1A, PPM1B, PPM1D, PPP1CA, PPP1CB, PPP1R7, PPP1R9B, PPP2CA, PPP2R1A, PPP2R1B, PPP2R2A,
PPP4R3A, PPP5C, PPT1, PRAF2, PRCC, PRDX1, PRKAA1, PRKAA2, PRKAB1, PRKAB2, PRKACA, PRKAG1, PRKAG2, PRKAR2A, PRKCA, PRKCD, PRKCSH, PRKDC, PRMT1, PRP4K, PRPF19, PRPF3, PRPF4, PRPF40A, PRPF6,
PRPF8, PSAP, PSEN1, PSMA2, PSMA4, PSMA6, PSMA7, PSMB1, PSMB4, PSMC1, PSMC2, PSMC3, PSMC4, PSMC5, PSMC6, PSMD1, PSMD11, PSMD12, PSMD13, PSMD2, PSMD3, PSMD4, PSTPIP1, PSTPIP2, PTBP1,
PTBP2, PTBP3, PTEN, PTK2, PTK2B, PTP4A1, PTPN1, PTPN11, PTPN6, PTPN9, PUF60, PUM1, PUM2, PURA, PWP1, PXN, QARS, RAB10, RAB11B, RAB13, RAB14, RAB17, RAB18, RAB19, RAB1A,
RAB1B, RAB20, RAB21, RAB23, RAB25, RAB2A, RAB33B, RAB35, RAB3GAP1, RAB3GAP2, RAB3IP, RAB43, RAB5A, RAB5B, RAB5C, RAB6A, RAB7A, RAB8A, RAB9A, RABAC1, RABEP1, RABL2A, RABL3, RABL6, RAC1,
RACGAP1, RACK1, RAD18, RAD21, RAD50, RAE1, RALA, RALB, RALY, RAN, RANBP1, RANBP17, RANBP2, RANGAP1, RAP1A, RAP1GDS1, RAP2B, RAPGEF4, RARS1, RASL11A, RAVER1, RB1, RBBP4, RBBP5, RBBP7,
RBM10, RBM14, RBM15, RBM17, RBM39, RBM4, RBM45, RBM7, RBMX, RBPMS, RBX1, RCOR1, REL, REPS1, RFC2, RFC3, RFC4, RFC5, RFX1, RFX5, RHEB, RHOA, RHOF, RHOG, RHOT1,
RHOT2, RHOXF2, RIC8A, RIF1, RIMBP3, RIMS1, RIN1, RING1, RINT1, RIOK1, RMND1, RNF111, RNF130, RNF17, RNF2, RNF32-DT, ROCK1, ROCK2, RPL10, RPL10A, RPL11, RPL12, RPL13, RPL13A, RPL14,
RPL15, RPL17, RPL18, RPL18A, RPL19, RPL22, RPL23, RPL23A, RPL24, RPL27, RPL27A, RPL3, RPL30, RPL31, RPL35A, RPL36, RPL37A, RPL4, RPL5, RPL6, RPL7, RPL7A, RPL8, RPLP0, RPLP1,
RPN1, RPN2, RPS10, RPS11, RPS12, RPS13, RPS14, RPS15A, RPS16, RPS18, RPS19, RPS2, RPS20, RPS21, RPS23, RPS24, RPS25, RPS26, RPS27, RPS28, RPS29, RPS3, RPS3A, RPS4X, RPS5,
RPS6, RPS6KA1, RPS6KA3, RPS6KA4, RPS6KA5, RPS6KA6, RPS6KB2, RPS7, RPS8, RPS9, RPSA, RRAS, RRAS2, RRBP1, RSF1, RSU1, RTCB, RTN3, RUFY1, RUVBL1, RUVBL2, RXRB, S100A8, S100A9, SACK1H,
SACM1L, SAR1A, SART1, SAXO1, SCAF8, SCAMP1, SCAMP2, SCAMP3, SCAMP4, SCARB2, SCFD1, SCFD2, SCP2, SCRIB, SCYL1, SCYL2, SDF4, SEC22B, SEC23A, SEC23B, SEC24C, SEC31A, SEC31B, SEC61A1, SEC61B,
SEC61G, SEH1L, SEL1L, SELENBP1, SENP3, SEPTIN10, SEPTIN11, SEPTIN14, SEPTIN2, SEPTIN7, SEPTIN8, SEPTIN9, SERBP1, SERPINB12, SERTAD1, SETX, SF3A1, SF3A2, SF3A3, SF3B1, SF3B2, SF3B3, SF3B4, SFI1, SFPQ,
SFT2D2, SFT2D3, SGK3, SGPL1, SH2D3A, SH3BP1, SH3GL2, SH3GLB1, SH3GLB2, SHB, SHC1, SHD, SHOC2, SHROOM3, SIGMAR1, SIK2, SIK3, SIN3A, SIRT7, SKIL, SKP1, SLC25A33, SLC2A4, SLC30A9, SMAD2,
SMAD4, SMARCA2, SMARCA4, SMARCA5, SMARCAD1, SMARCB1, SMARCC1, SMARCC2, SMARCD1, SMARCE1, SMC1A, SMC2, SMC3, SMC4, SMCHD1, SMN2, SNAP23, SNAP29, SNAPC4, SNAPIN, SND1, SNF8, SNPH, SNRNP200, SNRNP40,
SNRNP70, SNRPA, SNRPA1, SNRPB2, SNRPD1, SNRPD2, SNRPD3, SNRPE, SNTB2, SNUPN, SNW1, SNX1, SNX12, SNX13, SNX14, SNX15, SNX17, SNX2, SNX27, SNX3, SNX4, SNX5, SNX6, SNX7, SNX8,
SNX9, SPC25, SPECC1L, SPEN, SPR, SPTAN1, SPTBN1, SQSTM1, SREK1, SRP14, SRP19, SRP54, SRP68, SRP72, SRP9, SRPK1, SRRM1, SRRM2, SRSF1, SRSF11, SRSF2, SRSF3, SRSF4, SRSF5, SRSF6,
SRSF7, SSUH2, STAB1, STAG1, STAG2, STAM, STAMBPL1, STARD10, STARD5, STARD7, STAT1, STAT3, STAT5A, STAT5B, STAT6, STAU1, STEAP3, STK10, STK24, STK3, STK33, STK38, STK39, STK4, STN1,
STOML2, STRAP, STX12, STX16, STX17, STX18, STX3, STX4, STX5, STX7, STXBP2, STXBP3, SUB1, SUGT1, SUMO1, SUMO2, SUPT16H, SUPV3L1, SURF4, SWAP70, SYK, SYMPK, SYNCRIP, SYNE2, SYNJ2BP,
TAF12, TAF15, TAF5L, TAF9, TAGLN2, TANC2, TANK, TAOK1, TAOK3, TAP1, TAP2, TARDBP, TBC1D1, TBC1D10B, TBC1D15, TBC1D17, TBC1D4, TBC1D9B, TBK1, TBKBP1, TBL1XR1, TCF4, TCP1, TEC, TELO2,
TENT5C, TEP1, TFCP2, TFG, TFRC, TGFBRAP1, TGM3, THAP1, THOC1, THOC2, THRAP3, TIAL1, TJP1, TJP2, TLE5, TLN1, TLN2, TM9SF1, TMED1, TMED10, TMED2, TMED9, TMOD3, TMPO, TNFAIP2,
TNFAIP8, TNIK, TNK1, TNK2, TNPO1, TOM1, TOX4, TP53, TP53BP1, TP53BP2, TPR, TPX2, TRAF2, TRAP1, TRAPPC3, TRAPPC4, TRAPPC5, TRIM21, TRIM24, TRIM27, TRIM28, TRIM42, TRIP12, TRIP13, TRIP6,
TRMT1L, TRRAP, TRUB1, TSC1, TSG101, TSPOAP1, TTC19, TTI1, TTK, TTN, TUBA1B, TUBA1C, TUBA3E, TUBA4A, TUBB, TUBB1, TUBB3, TUBB4B, TUBG1, TUBGCP2, TUBGCP3, TUBGCP4, TUFM, TWF1, TXLNA,
TXLNG, U2AF1, U2AF2, U2SURP, UBA5, UBA52, UBC, UBE2M, UBE2N, UBE2Q1, UBE2S, UBL4A, UBN1, UCHL3, UCHL5, UHRF1, ULK3, UMPS, UNC45A, UNC93B1, UPF1, UPF2, URGCP, USE1, USH1C,
USO1, USP10, USP24, USP39, USP48, USP8, USP9X, UTRN, VAC14, VAMP3, VAMP7, VAMP8, VAPA, VAPB, VASP, VAT1, VAV2, VCP, VIM, VIPAS39, VPS11, VPS16, VPS18, VPS25, VPS26A,
VPS28, VPS29, VPS33A, VPS33B, VPS35, VPS36, VPS37B, VPS39, VPS45, VPS4A, VPS4B, VPS51, VPS52, VRK1, VTA1, VTI1A, WAPL, WASF2, WASH2P, WASHC2A, WASHC4, WASHC5, WASL, WDFY1, WDFY3,
WDR18, WDR33, WDR5, WIZ, WLS, WRNIP1, XPO1, XPO4, XPO5, XPO6, XPO7, XPOT, XRCC6, XRN2, YBEY, YBX1, YBX3, YEATS4, YIF1A, YKT6, YLPM1, YTHDC2, YWHAE, YWHAG, YWHAQ,
YWHAZ, YY1, ZBTB32, ZBTB7C, ZC3HC1, ZFPL1, ZFYVE1, ZMIZ2, ZNF326, ZNF638, ZW10, ZWILCH, ZWINT

Gene list: MVP
major vault protein. This gene encodes the major component of the vault complex. Vaults are multi-subunit ribonucleoprotein structures that may be involved in nucleo-cytoplasmic transport. The encoded protein may play a role in multiple cellular processes by regulating the MAP kinase, JAK/STAT and phosphoinositide 3-kinase/Akt signaling pathways. The encoded protein also plays a role in multidrug resistance, and expression of this gene may be a prognostic marker for several types of cancer. Alternatively spliced transcript variants have been observed for this gene. [provided by RefSeq, May 2012] (NCBI Entrez Gene Database, 9961)
Link: http://www.ncbi.nlm.nih.gov/gene/9961
